Organism: Homo sapiens
Source: miEAA, HMDD precursor

microRNAs (6):
hsa-mir-323a, hsa-mir-130b, hsa-mir-142, hsa-mir-625, hsa-mir-151a, hsa-mir-330

microRNA set: Friedreich Ataxia
